GO term: regulation of cilium movement
Species: Danio rerio
Database: Gene Ontology annotations
Description: Any process that modulates the rate, frequency, or extent of cilium movement, the directed, self-propelled movement of a cilium.
Identifier: GO:0003352
Synonyms: regulation of microtubule-based flagellum movement
Parent terms: is a regulation of microtubule-based movement
Regulates: regulates cilium movement
Child terms with annotated genes: positive regulation of cilium movement (1); regulation of cilium beat frequency (6); regulation of cilium movement involved in cell motility (7)
Aspect: biological process
Evidence codes: IBA biological aspect of ancestor; IEA electronic annotation; IMP mutant phenotype

Genes annotated directly (5):
- cfap298 (cilia and flagella associated protein 298): acts upstream of or within, IMP PMID:35708608 | involved in, IEA
- drc1 (dynein regulatory complex subunit 1 homolog (Chlamydomonas)): involved in, IBA
- ccdc57 (coiled-coil domain containing 57): acts upstream of or within, IMP PMID:36669737
- drc2 (dynein regulatory complex subunit 2): acts upstream of or within, IMP PMID:24094744 | involved in, IBA
- daw1 (dynein assembly factor with WD repeats 1): acts upstream of or within, IMP PMID:35708608

Further genes annotated to more specific terms (8):
cfap206, gle1, ttll6, cyb5d1, cngk, cfap20, tacr2, foxj1a
